Organism: Drosophila melanogaster
Source: Alliance of Genome Resources curated wild-type expression

Genes expressed here (2):
- path (pathetic): (adult stage, in situ reporter) PMID:22308412
- Mmp2 (Matrix metalloproteinase 2): (adult stage, in situ reporter) PMID:22308412

Structure: antennal mechanosensory and motor center B1a projection neuron
Projection neuron whose cell body is located dorsally to the antennal mechanosensory and motor center (AMMC) and innervates the AMMC zone B and both the ipsilateral and the contralateral inferior ventrolateral protocerebrum (IVLP) regions. These neurons receive input in the AMMC zone B and establish presynaptic connections in the lateral region of the IVLP. These neurons are activated by an acoustic stimuli and are narrowly tuned to respond to 100 Hz stimuli (Lai et al., 2012).
Identifier: FBbt:00110121
Synonyms: AMMC-B1a; AMMC-B1a neuron; AMMC-B1a PN
Parent terms: is a antennal mechanosensory and motor center B1 projection neuron
